Organism: Rattus norvegicus
Source: Rat Genome Database disease ontology annotations
Evidence codes: IEP expression pattern; ISO sequence orthology

Genes annotated directly (3):
- Pgam2 (phosphoglycerate mutase 2): ISO PMID:8447317
- Gsr (glutathione-disulfide reductase): IEP PMID:15452363
- Ldha (lactate dehydrogenase A): ISO from CTD PMID:21332213

Further genes annotated to more specific terms (3):
- Dmd (dystrophin)
- mt-Co1 (cytochrome c oxidase I, mitochondrial)
- Lpin1 (lipin 1)

Disease: myoglobinuria
A myopathy that is characterized by an increased urinary excretion of myoglobin.
Identifier: DOID:0080108
Synonyms: myoglobinurias
Parent terms: is a myopathy; is a Rhabdomyolysis
Child terms with annotated genes: Exertional Myalgia, Muscle Stiffness and Myoglobinuria (1); Acute Recurrent Myoglobinuria, Autosomal Recessive (1); Recurrent Myoglobinuria (1)
